Field CA3, stratum oriens
Mus musculus, Enrichr library Allen Brain Atlas

Set type: genes expressed above or below the brain average in a brain structure
Resource: http://www.brain-map.org/

Up-regulated or higher (349):
Kpna3, Fam162a, Habp2, Lrp10, Pltp, Il1r1, Cpa3, Bok, Gpr161, Dennd2b, Clstn2, Cdh24, Grik4, Fam13c, Nectin3, Atp6v0a1, Phyh, Ubxn4, Homer3, Zfc3h1, Wdr54, Socs2, Gabra5, Slc30a7, Camk1d,
Zmym4, Nt5dc3, Cidea, Slc36a2, Trhde, Cd109, Crls1, Pabpc1, Hes1, Tbc1d7, Bloc1s1, Dnase1l2, Snta1, Smoc2, Arhgef26, C19ORF52, Mindy3, Dhx33, Clock, Kif1c, Arl1, Trp73, Cpne2, Trps1, Acsl4,
Arhgef25, Mmgt1, Thpo, Arl15, Mas1, Crispld1, Slc44a5, Fgfr1op2, Ipo13, Slc9a4, Fyn, Sh3bp5, Tor1a, Ak4, Tead1, Igfbp3, Pkp2, Ppib, Fer, Clvs2, Rasl11a, Qtrt1, Zfp277, Ngf, Foxg1,
Rerg, Pfn1, Zfp551, Siral2, Tnfrsf25, Ppfia2, Kcnj13, Tmed9, Tns3, Zxdc, Cog4, P2rx7, KIAA2022, Mylk3, Hdac1, Arsb, Clu, Dnaja4, Calhm5, Pmm1, Yeats2, Islr2, Tprg1, Kctd12, St7,
Lrrn2, Pef1, Sipa1l3, Zdhhc23, Ogfrl1, Me1, Txndc15, Commd1, Uhrf2, Rbm11, Slc16a9, Txnl4b, Akap13, Arpc4, Wfikkn2, Steap1, Ociad2, Ndc80, Prkag2, Oxtr, Tent4b, Mrpl11, Col6a6, Golga2, Col9a3,
Stim2, Tcn2, C2ORF40, Nrp1, Chst11, Orai2, Slc9a2, Vps26c, Ca12, Mrps34, Trpv4, C11ORF84, Nr4a3, Ifngr2, Raver1, Tmem8b, C18ORF8, Rps6kl1, Efna3, Echdc2, Sfswap, Ptov1, Mgat4c, Lats2, Dnali1,
Arhgap39, Chchd5, Sema3e, Ensa, Qrich2, St6galnac2, Nars2, Npc2, Ctsc, Tmem9b, Iqcj, Rnf182, Raver2, Itgbl1, Zbtb20, Kctd4, Btbd9, Col4a2, Arhgap42, Sh3gl1, Dnajc16, Chrd, Ap1s2, Rabgap1l, Tomm34,
Fbxo11, Igfbp2, Zfp706, Cpt1c, Epha4, Dr1, Plagl1, Traip, Slc25a22, Rxfp3, Foxk1, Mrtfa, Opcml, Klhl26, Adamts14, Ptp4a2, Thsd4, Kbtbd2, Wfdc2, Zeb2, Unc5c, Slc50a1, Slc25a29, Flad1, Tnrc6c,
Npy2r, Ccnd2, Prss35, Aqp11, Cttn, Rbm22, Cyb5b, Ovca2, Cdc26, Zap70, Ephx1, Stard13, Coq8a, Ckap2, Ust, Nrip3, Lpl, Xpo5, Rpusd3, Ace, Dock4, Ggh, Borcs5, Crim1, Ascc2,
Col4a1, Katna1, Slc19a1, Pcgf6, Utp4, Slc13a4, Amigo3, Tm7sf3, Cbl, Klk8, Thbs3, Arpc5, Tdrd5, Telo2, Kctd6, Rapgef2, Cpne4, Ccbe1, Sfmbt1, Popdc1, Slc12a2, Aqp1, Actr3, Nid2, Crlf1,
Shisa6, Sostdc1, Aloxe3, Agap3, Arf3, Fgf13, Gpc1, Rchy1, Acaa2, Lnx1, Plxna1, Gnaq, Rab3ip, Tmem214, Tgfb2, Lgals3bp, Cul4a, Nsmce3, Itga7, Dars1, Laptm5, Ipo11, Cyb5r4, Frzb, Pdlim5,
Spink8, Porcn, Tmem72, Thyn1, C9ORF3, Epha7, Pbxip1, Adora1, Itpripl1, KIAA0247, Anxa7, Dlat, Dcc, Ezh1, Cdc42se2, Mgat4a, Ptprg, Htr4, Ube2g2, Stc2, Dyrk2, Elk1, Ern2, Arid1b, Pcdh20,
Syce2, Tspan33, Cdh9, Ifi35, Tdo2, Slc31a1, Prkca, Tsc2, Mcts1, Klhl2, Fermt2, Tnfaip8l3, Spag6, Chrna7, Slc4a7, Ip6k2, Zhx3, Gse1, Vit, Micall1, Iyd, Thbs4, Kif26a, Rnf128, Septin9,
Gpa33, Tle1, Cnih2, Laptm4a, Morc3, Rnft2, Gabra2, Os9, Kcnq2, Mmd2, Neu1, Snx2, Foxn2, Chst2, Vcam1, Lman2l, Galnt17, Recql4, Sema3b, Amn1, Cldn2, ZNF189, Myo5b, Prlr

Down-regulated or lower (366):
Abcc12, Abhd10, Abhd11, Abhd4, Acap1, Acrbp, Acsbg1, Adamts16, Adamts2, Adamts5, Adcy7, Adcyap1, Adgrg2, Adora3, Akap12, Aldh1a2, Alms1, Amy2b, Ankrd34c, Apc2, Arhgap36, Arhgef10l, Arhgef15, Arhgef40, Arl10,
Arpc2, Arrb1, Asb15, Asb4, Asb9, Astn2, Atoh1, Bcl2, Bend5, Bex3, Blvra, Bmp10, Bpi, Brca1, C11ORF73, C3ORF67, Cacna1g, Cacna2d2, Cacng4, Cacng5, Calb2, Calcr, Camk2d, Cartpt, Catsper2,
Catsper3, Ccl17, Cd180, Cdh18, Cdh7, Cdk15, Cdk18, Cdkn1a, Cdyl2, Cer1, Chaf1b, Chrm2, Chrna4, Clcn5, Cldn12, Cmtm4, Cntn5, Cntn6, Col16a1, Col24a1, Coro6, Creb3l1, Crhr1, Crlf2, Cryba2,
Csdc2, Ctf1, Ctnna3, Cux2, Cyb5d1, Dbp, Ddc, Ddt, Dennd2c, Deptor, Cit, Disp1, Dkk4, Dmbx1, Dnajb4, Dnlz, Dpysl5, Dscam, Dtx1, Ebf4, Ebi3, Ece2, Eif2ak1, Elmo1, Elmod2,
Emp3, Erg, Esyt1, Etv6, Evl, F2rl2, FAM127A, FAM205A, Fam20c, Fgf14, Fgf23, Fgfr3, Fhit, Fhod3, Fign, Fkbp6, Folr2, Frs3, Fsd1, Fzd6, Gabra3, Gabrq, Gal, Galnt12, Galnt13,
Galr1, Gata3, Gbx2, Gdpd3, Ghrh, Ghrl, Gimap8, Gipc2, Gk2, Glra1, Glra2, Glra3, Gmnn, Gng4, Gp1bb, Gpc5, Gpr139, Gpr153, Gpr6, Gpr65, Gpr75, Gprc5b, Gpx3, Gpx5, Grb10,
Gria4, Grin3a, Grip2, Grm8, Grtp1, Gtf2a1, Ngb, Hand1, Hes3, Hes5, Hes7, Hlx, Hmgb4, Hoxb13, Hoxc6, Hrh1, Hs6st2, Hsf4, Hspa13, Igsf9b, Il17rb, Il17rc, Il22ra1, Ildr1, Immp2l,
Impdh1, Irf7, Irx2, Isl1, Itga10, Itih3, Kazn, Kcnh2, Kcnh8, Kcnj8, Kcnt1, Kctd8, Kctd9, Kif5a, Klf7, Klhl1, Klhl14, Klhl25, Krt26, Lctl, Lgr5, Lhfpl3, Lhx5, Lims1, Lims2,
Lingo4, Lman1l, LOC100505478, Lpin1, Lrig1, Mab21l1, Mab21l2, Macroh2a2, Mapk12, Mapk6, Ebf3, Mboat1, Mei1, Meox2, Mid2, Minar1, Mlxipl, Mmp7, Mpzl2, Mrgprd, Mrpl19, Mvk, Myh14, Myo10, Myot,
NAT6, Nkain3, Nlrc4, Noc3l, Myc, Nova1, Nrg2, Ntm, Nts, Nudcd2, Nudt4, Nxph4, Olfm2, P2ry14, Pacc1, Pacsin2, Padi4, Paip2b, Pax7, Pbx3, Pcdha7, Pdcl2, Penk, Pglyrp1, Phactr4,
Phox2a, Pigz, Pik3c2b, Pilra, Pip5kl1, Pjvk, Pkmyt1, Plcb4, Plcxd2, Pld5, Plp2, Pnoc, Podxl2, Ppp4r1, Prokr2, Prr5l, Prrx2, Prss50, Ptch1, Ptchd1, Ptf1a, Ptgfr, Pym1, Rabif, Rasa4,
Rc3h1, Rcan2, Rdh12, Rec8, Ret, Rgs17, Rims3, Rnase9, Rnd1, Rnd2, S100b, S1pr2, Samd11, Samd4, Scaper, Scg2, Scpep1, Selp, Sema3a, Septin10, Sesn3, Sftpc, Spp1, Shh, Sigirr,
Slc10a4, Slc12a3, Slc17a6, Slc18a2, Slc18a3, Slc22a2, Slc25a15, Slc35f4, Slc39a14, Slc6a11, Slc8a3, Slpi, Snapc1, Sorcs1, Sox15, Sox17, Spaca3, Spag11b, Spag5, Spata9, Spint4, St6gal2, Sv2c, Syn3, Syt2,
Syt4, Tacr3, Tbc1d4, Tcf21, Polk, Tfap2d, Tfpi, Tgfb1, Tigd2, Tm9sf4, Tmem145, Tmem163, Tmem65, Tnfrsf14, Tnrc6a, Tpbg, Tpo, Traf5, Trex1, Trim66, Tspan32, Ttc39a, Txndc17, Ubd, Uts2,
Vat1, Vat1l, Vegfb, Vezf1, Vill, Vwa5b2, Wdfy4, Wdr31, Whrn, Wt1, Xkr6, Yars2, Zbtb7b, Zcchc12, Zdhhc22, ZNF449
